cytoskeleton
Escherichia coli K-12, Gene Ontology annotations

A cellular structure that forms the internal framework of eukaryotic and prokaryotic cells. The cytoskeleton includes intermediate filaments, microfilaments, microtubules, the microtrabecular lattice, and other structures characterized by a polymeric filamentous nature and long-range order within the cell. The various elements of the cytoskeleton not only serve in the maintenance of cellular shape but also have roles in other cellular functions, including cellular movement, cell division, endocytosis, and movement of organelles.

Identifier: GO:0005856
Parent terms: is a intracellular membraneless organelle
Child terms with annotated genes: polymeric cytoskeletal fiber (1)
Aspect: cellular component
Evidence codes: IBA biological aspect of ancestor; IDA direct assay; IEA electronic annotation; IPI physical interaction

Genes annotated directly (3):
- eno (enolase): located in, IPI with pnp, rhlB, rne PMID:17242352; IEA
- rng (RNase G): located in, IEA
- mreB (dynamic cytoskeletal protein MreB): is active in, IBA | located in, IDA PMID:12766229; IDA PMID:14517265; IDA PMID:19220747
